oculopharyngeal muscular dystrophy
Homo sapiens, Alliance of Genome Resources disease annotations

An autosomal dominant hereditary disease that presents in late in life and is characterized by DYSPHAGIA and progressive ptosis of the eyelids. Mutations in the gene for POLY(A)-BINDING PROTEIN II have been associated with oculopharyngeal muscular dystrophy.

Identifier: DOID:11719
Synonyms: oculopharyngeal dystrophy; oculopharyngeal muscular dystrophies; OPMD; progressive muscular dystrophy, oculopharyngeal type
Parent terms: is a myopathy of extraocular muscle; is a muscular dystrophy
Evidence codes: IAGP association of genotype and phenotype; IEA electronic annotation

Associated genes (2):
- PABPN1 (poly(A) binding protein nuclear 1): implicated, IAGP | implicated via orthology, IEA based on Pabp2 (Dme)
- PABPN1L (PABPN1 like, cytoplasmic): implicated via orthology, IEA based on Pabp2 (Dme)
